Organism: Homo sapiens
Source: Enrichr library Rummagene signatures
Set type: gene sets mined from supplementary tables of open-access papers
Resource: https://rummagene.com/

Labelled down (143):
- ABRACL (ABRA C-terminal like)
- ABRAXAS1 (abraxas 1, BRCA1 A complex subunit)
- ACTA1 (actin alpha 1, skeletal muscle)
- ACVR1 (activin A receptor type 1)
- ALDH9A1 (aldehyde dehydrogenase 9 family member A1)
- ANKRD1 (ankyrin repeat domain 1)
- ANKRD46 (ankyrin repeat domain 46)
- ANO6 (anoctamin 6)
- ANXA3 (annexin A3)
- ARG2 (arginase 2)
- ARL1 (ARF like GTPase 1)
- ATP1B1 (ATPase Na+/K+ transporting subunit beta 1)
- ATXN1 (ataxin 1)
- BNIP2 (BCL2 interacting protein 2)
- CALM1 (calmodulin 1)
- CAMK2N1 (calcium/calmodulin dependent protein kinase II inhibitor 1)
- CCL20 (C-C motif chemokine ligand 20)
- CCNJ (cyclin J)
- CD3D (CD3 delta subunit of T-cell receptor complex)
- CDR2L (cerebellar degeneration related protein 2 like)
- CEMIP (cell migration inducing hyaluronidase 1)
- CEMIP2 (cell migration inducing hyaluronidase 2)
- CERS6 (ceramide synthase 6)
- CHIC2 (cysteine rich hydrophobic domain 2)
- CNOT8 (CCR4-NOT transcription complex subunit 8)
- COL7A1 (collagen type VII alpha 1 chain)
- COMMD2 (COMM domain containing 2)
- COQ10B (coenzyme Q10B)
- CPEB4 (cytoplasmic polyadenylation element binding protein 4)
- CPXM1 (carboxypeptidase X, M14 family member 1)
- CUTC (cutC copper transporter)
- CYP3A5 (cytochrome P450 family 3 subfamily A member 5)
- DBNDD2 (dysbindin domain containing 2)
- DDAH1 (dimethylarginine dimethylaminohydrolase 1)
- DNAJB9 (DnaJ heat shock protein family (Hsp40) member B9)
- DUSP5 (dual specificity phosphatase 5)
- EGR1 (early growth response 1)
- EHBP1 (EH domain binding protein 1)
- EIF4EBP2 (eukaryotic translation initiation factor 4E binding protein 2)
- ENPP1 (ectonucleotide pyrophosphatase/phosphodiesterase 1)
- ERO1A (endoplasmic reticulum oxidoreductase 1 alpha)
- ESAM (endothelial cell adhesion molecule)
- EVA1A (eva-1 homolog A, regulator of programmed cell death)
- F2RL1 (F2R like trypsin receptor 1)
- FAM3C (FAM3 metabolism regulating signaling molecule C)
- FAM43A (family with sequence similarity 43 member A)
- FERMT2 (FERM domain containing kindlin 2)
- FHL3 (four and a half LIM domains 3)
- FST (follistatin)
- FZD6 (frizzled class receptor 6)
- GBP1 (guanylate binding protein 1)
- GBP2 (guanylate binding protein 2)
- GBP3 (guanylate binding protein 3)
- GCNT3 (glucosaminyl (N-acetyl) transferase 3, mucin type)
- GDF15 (growth differentiation factor 15)
- GLIPR1 (GLI pathogenesis related 1)
- GMFB (glia maturation factor beta)
- GOLGB1 (golgin B1)
- GRAMD1A (GRAM domain containing 1A)
- GSDME (gasdermin E)
- GTF2E1 (general transcription factor IIE subunit 1)
- HBEGF (heparin binding EGF like growth factor)
- HDDC2 (HD domain containing 2)
- HSPE1 (heat shock protein family E (Hsp10) member 1)
- IER3 (immediate early response 3)
- IGFBP1 (insulin like growth factor binding protein 1)
- IMPA1 (inositol monophosphatase 1)
- INPP1 (inositol polyphosphate-1-phosphatase)
- ITGA2 (integrin subunit alpha 2)
- JKAMP (JNK1/MAPK8 associated membrane protein)
- KLHL2 (kelch like family member 2)
- KRT19 (keratin 19)
- LONRF1 (LON peptidase N-terminal domain and ring finger 1)
- MAP1LC3B (microtubule associated protein 1 light chain 3 beta)
- MAP1LC3B2 (microtubule associated protein 1 light chain 3 beta 2)
- MARCKS (myristoylated alanine rich protein kinase C substrate)
- MBNL2 (muscleblind like splicing regulator 2)
- MCL1 (MCL1 apoptosis regulator, BCL2 family member)
- MET (MET proto-oncogene, receptor tyrosine kinase)
- MMD (monocyte to macrophage differentiation associated)
- MOSPD1 (motile sperm domain containing 1)
- MXD1 (MAX dimerization protein 1)
- NCOA7 (nuclear receptor coactivator 7)
- NDRG1 (N-myc downstream regulated 1)
- NECAP1 (NECAP endocytosis associated 1)
- NES (nestin)
- NOS3 (nitric oxide synthase 3)
- NUAK1 (NUAK family kinase 1)
- ORMDL3 (ORMDL sphingolipid biosynthesis regulator 3)
- PALLD (palladin, cytoskeletal associated protein)
- PGM2 (phosphoglucomutase 2)
- PHLDA2 (pleckstrin homology like domain family A member 2)
- PLAU (plasminogen activator, urokinase)
- PLIN5 (perilipin 5)
- RAB5A (RAB5A, member RAS oncogene family)
- RAD23A (RAD23 nucleotide excision repair protein A)
- RASD1 (ras related dexamethasone induced 1)
- RB1CC1 (RB1 inducible coiled-coil 1)
- RC3H2 (ring finger and CCCH-type domains 2)
- RCL1 (RNA terminal phosphate cyclase like 1)
- RGL1 (ral guanine nucleotide dissociation stimulator like 1)
- RSPRY1 (ring finger and SPRY domain containing 1)
- RWDD4 (RWD domain containing 4)
- S100A16 (S100 calcium binding protein A16)
- S100A3 (S100 calcium binding protein A3)
- SACM1L (SAC1 like phosphatidylinositide phosphatase)
- SATB2 (SATB homeobox 2)
- SCML2 (Scm polycomb group protein like 2)
- SCYL2 (SCY1 like pseudokinase 2)
- SERPINE1 (serpin family E member 1)
- SF3B3 (splicing factor 3b subunit 3)
- SLC2A6 (solute carrier family 2 member 6)
- SLC30A7 (solute carrier family 30 member 7)
- SLC35G2 (solute carrier family 35 member G2)
- SOX4 (SRY-box transcription factor 4)
- SPOCK2 (SPARC (osteonectin), cwcv and kazal like domains proteoglycan 2)
- SRARP (steroid receptor associated and regulated protein)
- SSR1 (signal sequence receptor subunit 1)
- STAM (signal transducing adaptor molecule)
- STARD3NL (STARD3 N-terminal like)
- STK26 (serine/threonine kinase 26)
- STK3 (serine/threonine kinase 3)
- STK39 (serine/threonine kinase 39)
- SYT11 (synaptotagmin 11)
- TCIM (transcriptional and immune response regulator)
- TDG (thymine DNA glycosylase)
- THUMPD1 (THUMP domain 1 NAT10 acetyltransferase adaptor)
- TMEM181 (transmembrane protein 181)
- TMEM263 (transmembrane protein 263)
- TNFRSF12A (TNF receptor superfamily member 12A)
- TRIB1 (tribbles pseudokinase 1)
- TRNP1 (TMF1 regulated nuclear protein 1)
- TTL (tubulin tyrosine ligase)
- TUBB2A (tubulin beta 2A class IIa)
- TUBB2B (tubulin beta 2B class IIb)
- VCF1 (VCP nuclear cofactor family member 1)
- VMA12 (vacuolar ATPase assembly factor VMA12)
- WDR26 (WD repeat domain 26)
- WSB2 (WD repeat and SOCS box containing 2)
- WWC1 (WW and C2 domain containing 1)
- ZFAND5 (zinc finger AN1-type containing 5)
- ZFP36 (ZFP36 zinc finger CCCH-type)
- ZFP36L1 (ZFP36 like 1 zinc finger CCCH-type)

Gene list: PMC5410272-oncotarget-08-22903-s002.docx-1-siGOLGB1 DOWN
Study: PMC5410272
